Organism: Homo sapiens
Source: Harmonizome dataset DisGeNET Gene-Disease Associations
Set type: disease
Association: gene-disease associations curated from genetic association studies
Measurement: genetic association by data aggregation from genome-wide association and other genetic association studies

Genes (465):
LAMC2, PSMD6, FARP1, SF3B1, IL4, SLC24A4, PDCD1, HIF1A, PROM1, DUSP6, PDIA3, PRAME, JMJD6, XRCC1, CDKN2C, CD44, VCAM1, CDK2, DCTN5, HSP90AA1, TYR, MDM4, ABCB5, PAX3, GOLGA4,
IRF3, CDK16, CCDC88C, ATM, CIP2A, NOS2, MAGEA1, MMP1, CCND1, PDPK1, MSR1, PRKCE, CSPG4, ERBB4, DCTN6, RAF1, GNA11, KIR3DL1, GNA12, TLR2, CADM1, CD274, MLH1, HOXC11, CREBBP,
IGF2R, TASOR2, B2M, SPAAR, PDGFRA, PPARGC1B, RASSF10, NES, KIF18B, SPP2, NPY, CLOCK, BRMS1, FOXP3, ERCC5, GPRC5A, EGFR, GNAS, MMP2, CDK4, CUX1, RET, ERCC2, GSTM1, NCOA3,
ESR2, GSTP1, EIF1AX, MYB, MSH2, XPA, C11orf65, TRPM1, PPM1D, GRM1, NME1, GC, LAG3, CYP27B1, ZHX2, RMDN2, VSIR, BCL2, CDKN3, VIM, LIG4, MAGEA2B, TTC4, CYP1B1, AURKB,
RAC1, CHAF1B, CNR1, RNASEL, SLC16A1, LNPEP, TEAD4, INPP5K, MKI67, SDC2, CRIPTO3, NACC1, CCDC6, ING4, ERBB2, SYNE1, LIF, RASSF8, CDCA8, IL1RN, PAX7, RAD51B, DCTN2, DNMT1, CD63,
CASP3, STK11, MAGED4, BLM, CHEK2, THBS1, NCOA1, ALPP, SDHD, NEK2, PLA2G6, POMC, TRRAP, VEGFC, NF1, MIB2, HYAL2, IFNG, SERPINF1, ACO1, AHR, MRPL28, CXCL8, PLK1, SF3B2,
TEAD1, ACKR3, VEPH1, GEM, KYNU, SH2B3, EGFL7, PTTG1, IRF4, STAT3, MELTF, PIK3CA, MT-CO2, HRAS, ASIP, KDM5A, WDPCP, IFNB1, TYRP1, SPP1, MUC13, ADRB2, MC1R, ANGPTL4, ERCC3,
ZNF23, STX17, MCM7, XPC, CREB1, NXT1, MET, IFNW1, TP53, CCL18, CD27, PBK, GNAO1, ERCC4, NTRK1, PITX1, CDH1, TERT, CDK6, SERPINA3, GRN, HPGDS, NAV2, ALK, SOX4,
PTGS2, SPHKAP, AKT1, FERMT2, IFNA1, CCL19, HLA-C, HLA-A, PDK1, CILK1, CLPTM1L, TUBB3, CCL27, TNF, NFKBIZ, VDR, DDB2, ABCC8, PLA2G1B, NFKB1, CDK15, FASLG, PLAA, DERA, FASN,
UBE2B, CSF2, KIT, RUNX3, SNW1, ING3, DBF4, AQP1, PIN1, MDM2, RNF2, FABP7, MX2, XIAP, MYC, MT1A, PTCH1, MMP12, SOX11, CHAF1A, HLA-DQB1, CD276, SATB1, TMSB10, BMP4,
GRWD1, MAGI1, ATF1, FTO, ICAM1, SRC, GBP1, TP63, APAF1, FANCA, STIP1, S100A13, MGMT, PRDM2, FBLN1, MCAM, PREX1, MTOR, BRCA2, SEC23A, SRY, NLRP2, CRNKL1, BAP1, PLP2,
ISG20, GSTO1, GOLM1, S100A1, SLN, GAPDH, MCM3, APEX1, MIB1, TIMP3, ABCC11, MUTYH, BRAF, CBLIF, PPP1R2C, CDKN1A, MAP2K1, NFIC, ARAF, GSTT1, POLH, ARNT, NDRG1, MMP9, PIK3R1,
LEP, MRC1, TYMS, MAP2K7, SUB1, ATG5, CHD5, DOCK8, TP53AIP1, MAGED4B, CD207, MCM6, SMAD7, REG1A, CNOT9, DES, CXCL12, IL10, CASP10, PTEN, CDKN2B, NRAS, TOP2A, CYP19A1, ERVW-1,
YAP1, IL2RA, CCL21, TFAP2A, CNOT8, RIT1, MAML2, TAFAZZIN, CNOT7, OCA2, VEGFD, APC, SYF2, PARP1, GFAP, PELI1, CTLA4, PLEKHM2, CCL25, PLIN2, HDAC4, IFNA13, NBN, SOD2, MAP3K14,
PLA2G2A, CTNNB1, HLA-DQB2, TTC7B, SLC7A11, CRIPTO, TLK1, CTAG1B, MCM4, IGF2, TNFRSF9, AGR3, RASSF1, MAP2K2, RECK, LRAT, STN1, TAS2R38, GLT8D1, MINDY4, F9, TLR4, FGF2, S100B, HLA-DRB1,
PIGU, AKT1S1, GSTM2, EQTN, FLI1, RBX1, PAK1, SLC12A9, MAP1LC3B, PREX2, DTL, ADAM9, KMO, KRAS, PVR, PRKACG, TCF21, PPP6C, FAS, SLC45A2, STAG2, NRP2, EIF2AK4, MAP2, CTSK,
HGF, TGFA, CDKN2A, FOXP1, SNCA, CASP8, IL6, PCNA, WNT2B, NNMT, MYH7B, CD68, POLE, FGFR3, PRDX6, RORA, MAGEA2, CYP21A2, PRTN3, IDH1, GPR37, GOLPH3, EZH2, EGF, PPIA,
BTRC, GDNF, FMN1, VEGFA, JAK3, IL18, BCL2L12, E2F1, S100A8, CTAG1A, IL2, SYNE2, CCNF, RXRA, WHR1, CDK9, XRCC3, MITF, SOX10, MTAP, CD163, CXCR4, RAB8A, KNSTRN, ATP2B4,
SOCS3, SMUG1, CDKAL1, MAPK3, PRDM16, SPINT1, FBXW7, BDNF, IGF1, BAX, CXCL5, KDM5B, GNAQ, BRCA1, CCL22

Gene list: Cutaneous Melanoma
Link: https://www.disgenet.org/browser/0/1/0/C0151779
